Organism: Mus musculus
Source: Enrichr library ChEA 2022
Set type: target genes near binding peaks of a transcription factor in ChIP experiments
Resource: https://maayanlab.cloud/chea3/

Genes (1504):
Aamp, Aarsd1, Abca12, Abca7, Abcb6, Abi2, Abl2, Abr, Acadl, Acbd3, Acbd6, Acmsd, Acsl6, Actr10, Actr1b, Actr3, Actr6, Acyp2, Adam11, Adam19, Adam23, Adamts14, Adamts2, Adamts4, Adarb1,
Adat2, Adcy10, Adhfe1, Adipor1, Ado, Adora1, Adora2a, Aff3, Agap1, Agfg1, Agpat3, Agxt, Ahctf1, Ahi1, Aifm2, Aim2, Aire, Akap1, Akap12, Akap7, Akt3, Aldh1l2, Aldh3a1, Aldh3a2, Aldh8a1,
Aldh9a1, Alox12b, Alpi, Als2, Amz2, Anapc16, Angel2, Angptl1, Ank3, Ankar, Ankfy1, Ankmy1, Ankrd23, Ankrd24, Ankrd39, Ankrd44, Ankrd45, Anks1b, Ankzf1, Ano4, Ano7, Aox1, Ap1b1, Ap1s3, Ap3d1,
Apaf1, Apba3, Apcs, Hap1, Apobec4, Appl2, Arfgef1, Arg1, Arhgap18, Arhgap30, Arhgef4, Arid3a, Arid5a, Arid5b, Arl4c, Arl8a, Armc2, Armc9, Arpc2, Arpc5, Asb1, Asb18, Ascc1, Ascc2, Ascc3,
Ascl1, Asf1a, Asgr1, Asnsd1, Aspm, Atad5, Atcay, Atf3, Atf6, Atg16l1, Atg4b, Atg5, Atg9a, Atic, Atoh7, Atp1a2, Atp1a4, Atp1b1, Atp2a3, Atp2b1, Atp2b4, Atp6v1g3, Atp6v1h, Atp8b3, Avpr1b,
B3galt2, B3gat2, B3gnt2, B3gnt7, B4galnt2, B4galt3, Bag2, Bard1, Batf3, Baz1a, Bbs10, Bcl2, Bclaf1, Bcr, Bcs1l, Bend3, Bend6, Best3, Bicc1, Bivm, Blzf1, Bmpr2, Bok, Boll, Bpnt1,
Brip1, Bsg, Btbd2, Btg2, Bzw1, C1d, C1ql2, C1qtnf2, C2cd4c, Cab39, Cacna1e, Cacna1s, Cacybp, Cadm3, Calcoco2, Camk1g, Camk2b, Capn10, Capn2, Capn8, Carf, Casp14, Casp8, Casq1, Cbx4,
Ccar1, Ccdc121, Ccdc138, Ccdc150, Ccdc28a, Ccdc59, Ccdc6, Ccdc85a, Ccdc88a, Ccdc93, Ccl20, Ccnt2, Ccnyl1, Cct2, Cd164, Cd244a, Cd247, Cd28, Cd34, Cd46, Cd48, Cd55, Cd84, Cdc40, Cdc42bpa,
Cdc42se2, Cdc73, Cdh19, Cdh20, Cdh23, Cdh7, Cdk1, Cdk15, Cdk17, Cdk18, Cdk19, Cdk5r2, Cdrt4, Celf5, Cenpf, Cenpl, Cep170, Cep350, Cfc1, Cfh, Cfhr1, Cflar, Chi3l1, Chit1, Chml,
Chpf, Chpt1, Chrnd, Chrng, Chst10, Chst11, Chst3, Cited2, Ckap4, Clasp1, Clint1, Clk1, Clvs2, Cnga3, Cnih3, Cnih4, Cnksr3, Cnnm3, Cnnm4, Cnot6, Cnot8, Cnst, Cntn2, Cntrob, Cobl,
Col10a1, Col13a1, Col18a1, Col19a1, Col23a1, Col3a1, Col4a3, Col4a4, Col5a2, Col6a1, Col6a2, Col9a1, Cops5, Cops7b, Cops8, Coq10b, Cox5b, Cpa6, Cpm, Cps1, Cpsf6, Cr1l, Cradd, Crb1, Creb1,
Creb3l3, Creg1, Creg2, Crip2, Crispld1, Crk, Crlf3, Cryba2, Cryga, Crygb, Crygc, Crygd, Csf2rb, Csnk1g2, Cspp1, Csrp1, Csrp2, Ctdsp1, Ctla4, Ctnna3, Ctse, Cul3, Cxcr1, Cxcr2, Cxcr4,
Cyb5r1, Cyfip2, Cyp20a1, Cyp27a1, Cyth1, D2hgdh, Dars2, Dazap1, Dbi, Dcaf6, Dcaf8, Dcbld1, Ddc, Ddit4, Ddo, Ddr2, Ddx18, Ddx21, Ddx50, Ddx59, Dedd, Cr2, Degs1, Dennd1b, Derl3,
Des, Dgkd, Dhrs11, Dhx40, Dhx9, Dip2a, Dis3l2, Crp, Dna2, Dnajb12, Dnajb2, Dnajc12, Dner, Dnm3, Dnpep, Dock10, Dpp10, Dpt, Dram1, Drc8, Dsel, Dst, Dstyk, Dtl, Dtymk,
Dusp10, Dusp12, Dusp23, Dusp28, Dusp6, Dyrk2, Dyrk3, Dytn, E2f7, Ebf1, Ecel1, Echdc1, Edar, Edem3, Eea1, Eef1b2, Efhc1, Efhd1, Egfr, Egr2, Ehbp1, Eid3, Eif2d, Eif4e2, Eif4ebp2,
Eif4enif1, Eif5b, Elf3, Elk4, Elmo1, Emid1, En1, Enah, Enpp1, Enpp3, Epha4, Ephx1, Epm2a, Epn2, Epyc, Erbb4, Ercc5, Espnl, Esr1, Esrrg, Etnk2, Exo1, Eya1, Eya4, Ezh1,
F11r, F13b, F5, Fabp6, Fabp7, Fam117b, Fam124b, Fam135a, Fam13c, Fam162b, Fam163a, Fam168b, Fam174a, Fam178b, Fam184a, Fam20b, Fam72a, Fam78b, Farp2, Farsb, Fastkd2, Fbxo28, Fbxo30, Fbxo36, Fbxo5,
Fcamr, Fcer1a, Fcer1g, Fcgr2b, Fcrl6, Fcrla, Fcrlb, Fev, Fgd6, Fgf18, Fhl2, Fig4, Fignl1, Flii, Fmn2, Fmo1, Fmo2, Fmo3, Fmo4, Fmod, Fn1, Foxo3, Frk, Frs2, Fstl3,
Fstl4, Ftcd, Fuca2, Fyn, Fzd2, Fzd5, Fzd7, G0s2, G6pc3, Gabra1, Gabrb2, Gabrp, Gadd45b, Gal3st1, Gal3st2, Galc, Galnt4, Gas2l3, Gbx2, Gcc2, Gdap1, Rgs16, Gdf11, Gemin5, Ggt5,
Gigyf2, Gin1, Gja1, Glb1l, Gli2, Glipr1l1, Glrx2, Gls, Glt8d2, Glul, Gm2a, Gmppa, Gnaz, Gng4, Gng7, Gnptab, Gns, Golt1a, Gopc, Gorab, Gpa33, Gpatch2, Gpbar1, Gpc1, Gpr161,
Gpr25, Gpr35, Gpr37l1, Gpr39, Gpr45, Gpr52, Gpr55, Gpr6, Gprc6a, Gpx3, Gpx4, Grem2, Grik2, Grip1, Grm1, Gsc, Gsta3, Gstt1, Gstt2, Gtf3c3, Gtf3c6, Gulp1, Hace1, Hacl2, Hal,
Hbp1, Hbq1a, Hbs1l, Hcn2, Ppox, Hdac2, Hdac4, Hddc2, Hdlbp, Hebp2, Heca, Hecw2, Helb, Herc4, Hes6, Hey2, Hhat, Hibch, Hint3, Hivep2, Hjurp, Hk1, Hkdc1, Hlx, Hmcn1,
Hmga2, Hnrnph3, Hnrnpu, Hormad2, Hs3st3b1, Hs3st5, Hs6st1, Hsd11b1, Hsd17b6, Hsd17b7, Hsf2, Hsfy2, Hspd1, Hspe1, Htr2b, Iars2, Ica1l, Icos, Idh1, Ier5, Ifi209, Ifngr1, Ift54, Igf1, Igfbp2,
Igfbp3, Igfbp5, Igsf8, Igsf9, Ihh, Ikbip, Ikbke, Ikzf2, Il10, Il12b, Il17a, Il17f, Il18r1, Il18rap, Il19, Il1r1, Il1r2, Il1rl1, Il1rl2, Il20, Il20ra, Il22, Il22ra2, Il24, Il9r,
Ildr2, Ilkap, Imp4, Ing5, Inha, Inhba, Inhbb, Ino80d, Inpp1, Inpp4a, Inpp5d, Insig2, Ints7, Ipcef1, Ipmk, Ipo9, Irak3, Irf6, Irs1, Itga7, Itgae, Itgb2, Itgb4, Itk, Itln1,
Itm2c, Itpkb, Itsn2, Ivns1abp, Iyd, Jmjd1c, Jph1, Jsrp1, Katna1, Kcnb2, Kcnc2, Kcne4, Kcnh1, Elk3, Kcnj10, Kcnj12, Kcnj13, Kcnj15, Kcnj9, Kcnk13, Kcnk2, Kcnmb4, Kcnq5, Kcnt2, Kctd18,
Kctd3, Kdm5b, Kdsr, Khdrbs2, Kidins220, Kif14, Kif1a, Kif1c, Kif21b, Kif26b, Kif5a, Kifap3, Kiss1, Klf7, Klhdc8a, Klhdc9, Klhl12, Klhl20, Klhl30, Kmo, Krr1, Krt14, Krt31, Krtap10-4, Krtap17-1,
L3mbtl3, Lactb2, Lad1, Lama2, Lama4, Lamb3, Lamc1, Lamc2, Lancl1, Lats1, Lax1, Lbr, Lct, Lefty1, Lefty2, Lemd1, Lgr6, Lgsn, Lhx4, Lhx9, Lif, Lilrb4a, Limk2, Lims1, Lin28b,
Lin7a, Lin9, Lipt1, Lman2l, Lmbrd1, Lmod1, Lmx1a, Lonrf2, Lpgat1, Lrig3, Lrp11, Lrrc10, Lrrc20, Lrrc3, Lrrc52, Lrrfip1, Lrrn2, Lrrtm3, Lss, Lta4h, Ltc4s, Ltv1, Lum, Ly9, Ly96,
Lyg1, Lyg2, Lypd1, Lypla1, Lyplal1, Madcam1, Mael, Maml1, Map2k4, Map3k5, Map4k4, Mapkapk2, Marcks, Marco, Mark1, Mars2, Mcm3, Mcm6, Mcm9, Mdh1, Mdh1b, Mdm2, Mdm4, Med16, Med23,
Meis1, Metap2, Mettl13, Mex3d, Mff, Mfsd6, Mgat4a, Mgat5, Mgst3, Mical1, Midn, Mier2, Mif, Mitd1, Mixl1, Mknk2, Mlph, Mgat1, Mogat1, Mon2, Moxd1, Mpg, Mpp4, Mprip, Mpz, Mpzl1,
Mr1, Mreg, Mrpl15, Mrpl30, Mrpl44, Mrps14, Mrps9, Msc, Msrb3, Mstn, Psap, Mthfd1l, Mtrf1l, Myb, Mybl1, Mybpc1, Mybph, Myct1, Myf5, Myf6, Myh10, Myh13, Myh3, Myl1, Myo1b,
Myo1g, Myoc, Myog, Mypn, Nab1, Nav1, Nav3, Nbeal1, Ncf2, Nck2, Nckap5, Ncln, Ncoa2, Ncoa7, Ncstn, Ndufa10, Ndufa12, Ndufb3, Ndufs1, Ndufs7, Nedd1, Nefh, Nek2, Nek7, Nenf,
Neu2, Neu4, Neurl3, Nf1, Nfasc, Nfic, Nfyb, Ngef, Nhej1, Nhlh1, Nhsl1, Nif3l1, Nin, Nit1, Nkain2, Nmbr, Nme7, Nmnat2, Nms, Nmur1, Nodal, Nop58, Nos1ap, Nos2, Npas2,
Npbwr1, Npffr1, Nphs2, Npl, Nploc4, Npm1, Nppc, Nr1h4, Nr1i3, Nr2e1, Nr5a2, Nrbf2, Nrp2, Nsl1, Nt5dc1, Ntn4, Nuak1, Nuak2, Nucks1, Nudt4, Nuf2, Nup107, Nup37, Nup43, Nus1,
Nvl, Nxph3, Obsl1, Ogfrl1, Oit3, Olfml2b, Olig3, Omg, Oprk1, Oprm1, Optc, Ormdl1, Osbp2, Osbpl8, Osgepl1, Ostm1, Otos, P4ha1, P4ha2, Pafah1b1, Pah, Pam, Papolg, Pappa2, Paqr8,
Pard3b, Parp1, Parp8, Pask, Pax3, Pbld1, Pbx1, Pcbd1, Pcbp3, Pcdh15, Pcmt1, Pcmtd1, Pcnt, Pcp4l1, Pdc, Pdcd1, Pdcl3, Pde6d, Pde7b, Pdss2, Pdxk, Pecr, Pelp1, Per2, Perp,
Pex19, Pex3, Pex7, Pfkfb2, Pfkl, Pgap1, Phactr2, Phf3, Phlda1, Phlda3, Phlpp1, Phyhipl, Pi15, Pias4, Pid1, Pigc, Pigm, Pign, Pigr, Pik3c2b, Pik3ip1, Pikfyve, Pitpnm3, Pkhd1, Pkib,
Pkp1, Pla2g12b, Pla2g4a, Plagl1, Plcd4, Plcl1, Pld5, Plekha6, Plekhb2, Plekhg1, Plekhj1, Plekhm3, Plk5, Pln, Plxna2, Plxnc1, Pm20d1, Pmch, Pms1, Pnkd, Pnpt1, Pofut2, Pogk, Polr3b, Popdc1,
Popdc3, Pou2f1, Pou3f3, Ppa1, Ppfia2, Ppfia4, Ppil3, Ppil4, Ppil6, Ppip5k2, Ppp1r12b, Ppp1r14c, Ppp1r15b, Ppp1r7, Ppp2r5a, Prdm1, Prdm14, Prdm4, Prdx6, Prelp, Prep, Prex2, Prf1, Prg4, Prim2,
Prkag3, Prlh, Prmt2, Prox1, Prpsap2, Prrx1, Prtn3, Psen2, Psmd1, Psmd11, Ptbp1, Ptgs2, Pth2r, Ptma, Ptp4a1, Ptpn14, Ptpn18, Ptpn4, Ptpn7, Ptprb, Ptprc, Ptprk, Ptprn, Ptprq, Ptprr,
Pttg1ip, Pum2, Purb, Pwp2, Tns1, Pycr2, Qrsl1, Qsox1, R3hdm1, R3hdm2, Rab17, Rab21, Rab23, Rab32, Rab3gap1, Rab3gap2, Rab3ip, Rab5b, Rabgap1l, Rabif, Raet1e, Ralb, Ralgps2, Ramp1, Ranbp2,
Raph1, Rasal2, Rasgef1c, Rassf3, Rassf5, Rassf9, Rb1cc1, Rbbp5, Rbm44, Rbms2, Rc3h1, Rcor1, Rcor3, Rcsd1, Rd3, Rdh10, Reep3, Rel, Reps1, Resp18, Rev1, Rev3l, Rftn2, Rfx8, Rgl1,
Rgs1, Rgs13, Rgs17, Rgs18, Rgs2, Rgs20, Rgs4, Rgs5, Rgs7, Rgs8, Rgs9, Rhbdd1, Rhbdd3, Rhbdl3, Rhob, Rhobtb1, Ric8b, Rims1, Rnasel, Rnf146, Rnf149, Rnf152, Rnf185, Rnf2, Rnf217,
Rnf25, Rnf41, Rnf43, Sag, Rnpep, Rnpepl1, Rock2, Ros1, Rp1, Rpe, Rpf2, Rpl31, Rpl37a, Rpl7, Rps12, Rps6kc1, Rrp1, Rrp15, Rrs1, Rsph4a, Rspo3, Rtkn2, Rtn4, Rtn4ip1, Rufy1,
Rufy2, Rufy4, Rwdd1, Rxrg, S100b, Samd3, Samd5, Sar1a, Sash1, Satb2, Sbno2, Sccpdh, Scg2, Scly, Scml4, Scn4a, Sctr, Scyl2, Scyl3, Sdc1, Sdccag8, Sdhc, Sdr9c7, Sec16b, Sec24a,
Sec63, Sele, Sell, Selp, Sema4c, Serinc1, Serpinb10, Serpinb11, Serpinb12, Serpinb13, Serpinb2, Serpinb5, Spic, Serpinb7, Serpinb8, Serpinc1, Serpine2, Sertad4, Sesn1, Aig1, Sf3a1, Sf3b1, Sf3b5, Sfi1, Sft2d2,
Sgk1, Sgk3, Sgpl1, Sgpp2, Sgta, Sh3bp4, Sh3rf3, Shc2, Shisa4, Shprh, Sim1, Sipa1l1, Sirt1, Slamf1, Slamf6, Slamf7, Slamf8, Slamf9, Slc11a1, Slc16a10, Slc16a11, Slc16a14, Slc16a9, Slc19a1, Slc19a2,
Slc19a3, Slc1a4, Slc1a6, Slc22a16, Slc22a23, Slc22a4, Slc22a5, Slc23a3, Slc25a3, Slc26a9, Slc29a3, Slc2a12, Slc30a1, Slc30a10, Slc35d3, Slc35f1, Slc35f5, Slc38a1, Slc39a10, Slc40a1, Slc41a1, Slc41a2, Slc45a3, Slc47a2, Slc4a3,
Slc5a8, Slc67a2, Slc9a2, Slc9a4, Slco4c1, Slco5a1, Slit3, Smap1, Smarcal1, Smarcb1, Smarcc2, Smg7, Smpd2, Smpdl3a, Smyd2, Smyd3, Sned1, Snrpe, Snrpf, Sntg1, Snx3, Soat1, Socs2, Sox11, Sox13,
Sox17, Sp100, Sp110, Sp140, Spag16, Sparc, Spata17, Spata3, Spats2l, Speg, Sphkap, Spock2, Spp2, Spred2, Srcin1, Srebf1, Srgap1, Srgap2, Srgn, Srp9, St18, St8sia4, Stab2, Stac3, Stat1,
Stat4, Stau2, Steap3, Stk11ip, Stk16, Stk17b, Stk25, Stk36, Stox1, Stradb, Stx11, Stx6, Stx7, Stxbp5, Sulf1, Sumo1, Supv3l1, Susd4, Sv2c, Sycp3, Syde1, Syne1, Syt1, Syt14, Syt2,
Taar1, Taar2, Taar6, Taar9, Tab2, Tac4, Tacr2, Tada1, Tagln2, Taok1, Tbata, Tbc1d15, Tbc1d8, Tbpl1, Tbx19, Tbx2, Tcea1, Tcf21, Tcf3, Tcf7, Tcn2, Tcp11l2, Tdrd5, Terf1, Tet1,
Tfam, Tfb2m, Tgfb2, Tgfbrap1, Thap4, Themis, Thoc5, Thop1, Thsd7b, Timm17a, Timm22, Timp3, Tiprl, Tjp3, Tlr5, Tm4sf20, Tmbim1, Tmcc2, Tmcc3, Tmco1, Tmeff2, Tmem131, Tmem14a, Tmem163, Tmem169,
Tmem17, Tmem177, Tmem182, Tmem183a, Tmem185b, Tmem19, Tmem198, Tmem26, Tmem37, Tmem63a, Tmem63c, Tmem70, Tmem81, Tmem9, Tmem98, Tmpo, Tmprss9, Tmtc2, Tnfaip3, Tnfrsf11a, Tnfsf18, Tnfsf4, Tnn, Tnni1, Tnnt2,
Tnp1, Tnr, Tomm40l, Tor1aip1, Tor1aip2, Tor3a, Tpd52l1, Tph2, Tpp2, Tpr, Traf3ip2, Traf3ip3, Traf5, Trak2, Tram1, Tram2, Trappc10, Trdn, Trhde, Trip12, Trmt11, Trpa1, Trpm2, Trpm8, Tsen15,
Tsga10, Tsn, Tspan15, Tspan8, Tspyl1, Tspyl4, Tstd1, Ttc1, Ttll4, Tuba4a, Tube1, Tug1, Twist2, Txlnb, Txndc9, Txnrd1, Uap1, Ube2d1, Ube2f, Ube2g1, Ube2g2, Ube2t, Ube2w, Ubxn4, Uchl5,
Uck2, Ufc1, Uggt1, Ugp2, Ugt1a1, Ugt1a10, Ugt1a5, Ugt1a9, Uhmk1, Unc50, Unc5b, Unc80, Upb1, Uqcrfs1, Usf1, Ush2a, Usp15, Usp32, Usp37, Usp40, Usp44, Ust, Utp6, Utrn, Uxs1,
Vamp4, Vangl2, Vash2, Vcpip1, Vezt, Vgll2, Vil1, Vip, Vma22, Vnn1, Vpreb3, Vps4b, Vps54, Vsig8, Vta1, Vwc2l, Wasf1, Wdfy1, Wdr12, Wdr26, Wdr64, Wdr75, Wfikkn2, Wipf2, Wnt10a,
Wnt3, Wnt6, Xbp1, Xcl1, Xkr4, Xkr9, Xpr1, Xrcc5, Yod1, Zap70, Zbed6, Zbtb2, Zbtb24, Zbtb37, Zbtb41, Zbtb7a, Zc3h11a, Zc3h12d, Zcchc2, Zdbf2, Zdhhc17, Zfand2b, Zfc3h1, Zfr2, Znrf3,
Zpbp, Zranb3, Zwint

Gene list: SOX6 21985497 ChIP-Seq MYOTUBES Mouse
Study: PMID:21985497
